# trem (trade embargo)

Organism: Drosophila melanogaster
Source: TransmiR v3, ChIP-seq

Level 1: binding at a predicted promoter (18):
dme-mir-1006, dme-mir-1012, dme-mir-10404, dme-mir-2497, dme-mir-2b-1, dme-mir-306, dme-mir-4953, dme-mir-4954, dme-mir-4957, dme-mir-4962, dme-mir-4968, dme-mir-4974, dme-mir-79, dme-mir-9372, dme-mir-9379, dme-mir-9382, dme-mir-9b, dme-mir-9c
